Organism: Candidozyma auris
Source: Gene Ontology annotations
Aspect: cellular component
Evidence codes: IEA electronic annotation

Genes annotated directly (2):
- B9J08_003208: located in, IEA
- B9J08_001790: located in, IEA

GO term: phagophore assembly site
Punctate structures proximal to the endoplasmic reticulum which are the sites where the Atg machinery assembles upon autophagy induction.
Identifier: GO:0000407
Synonyms: PAS
Parent terms: is a cellular anatomical structure; part of cytoplasm
